Nucleoplasm
Homo sapiens, Harmonizome dataset COMPARTMENTS Curated Protein Localization Evidence Scores 2025

That part of the nuclear content other than the chromosomes or the nucleolus. (Gene Ontology, GO_0005654)

Link: http://amigo.geneontology.org/amigo/term/GO:0005654
Set type: cellular component
Association: protein-cellular component associations by integrating evidence from manual literature curation
Measurement: association by literature curation

Genes (1000):
MCL1, FAM76B, TRMT112, RDM1, WDR12, TRIM8, FMR1, CALCOCO2, CDK2AP2, TRAIP, AFF2, IFFO1, RBM27, NRDE2, YY1AP1, ANP32E, MBTD1, RPL5, VPS25, DSCC1, NUP98, CHFR, CSNK1A1, MAGEA2B, NPAT,
SPTBN4, NDUFA13, RORB, EXOSC9, NOC2L, GEMIN7, ANKRD2, GEMIN6, GEMIN5, EIF3E, USPL1, KLHL20, GIT2, DGKQ, SIMC1, DHX33, TP53INP2, BRPF3, MDM2, ZNF451, FBXW7, ATF7, GFI1, HINFP, LRPPRC,
PML, ABCF1, LRCH4, MAGEA2, TRIM16, ATXN2L, MTDH, TPRN, HABP4, SRSF1, USH1G, DDX49, ELAVL1, PEX2, RRAGA, ZBTB16, TRIM69, RPL11, STRN3, L3MBTL1, TOP1, NUTF2, ZPR1, RPS2, ZMYM2,
EIF4E, PUM3, NOP53, SINHCAF, COPS9, MRNIP, PHB1, CHST2, ARTN, CPEB1, CPEB3, POU5F1B, RAD9B, ERGIC1, CALM3, CAMKK1, HOXA10, TDG, CCDC174, PDK2, DAG1, ETHE1, KDM1B, GGA1, PSMB6,
PSMB4, NACC1, PHAX, RAB33B, HOXB13, PPP3CA, PPP3CB, EPB41L5, PCNP, DENND2C, SAFB, U2AF1L4, HPGDS, ABI2, OTP, XRCC4, ELP5, ELP4, KLHDC2, DAGLB, HIRA, POU4F2, PDXK, NOTCH3, SNRPD2,
EHMT2, CRCP, SMU1, GPC1, NXF2B, NUP62, CSF1R, CYTH3, DPH3, DCK, THRA, PRAC1, LSM4, LSM6, GTF2H1, NCOA5, SCN1A, FANCC, FANCA, FANCM, HNRNPA3, CTSK, PWP2, PNO1, POGZ,
GATAD1, TP63, NR6A1, PYGO1, USP12, USP15, SUPT5H, HNMT, RNF208, SYNPO2, TCERG1, TSLIG3B, PPIH, PPID, PPIB, DCPS, PTHLH, DCP2, AMT, EPHA6, TSR1, SRSF10, TICRR, DCTN5, MOB1B,
ITGB6, USP36, RNASEH2A, NEIL3, NEIL2, ABCB1, ABCB6, ABCB4, ABCB8, HERC6, TEAD2, PTPN23, PDHB, PPHLN1, FAHD1, UBTF, CDCA7, CDCA5, SPRED1, COPS2, COPS3, COPS6, COPS4, NCAPH2, CXADR,
MAD2L1, PRDM5, GPS2, PRDM9, MRPL10, RNF126, GPN1, DST, NFATC2, ALKBH3, TRMU, FOS, SEC14L2, SEC14L1, UPF1, IL15, AKR1B1, ZNF143, SOD1, MAPK8, LYL1, STAT5B, RAB5A, BUB1, NUPR1,
CDYL, FCHO1, RPS23, RPS28, RPS29, SNAPC4, STAMBP, WDR3, CCNDBP1, PRMT2, PSKH1, UTP14A, RFC4, CBX8, CBX4, CBX2, CBX1, ERCC8, ERCC3, CASP8AP2, NIPBL, FAM193B, TADA3, SPATA7, CTBP1,
ATAD2, MTIF2, FAM20B, POLR3E, POLR3K, HOXD4, FEN1, OARD1, CAMK2B, WDR48, JAK2, KLHL41, KLF6, KLF1, ZNF547, SDE2, CCAR1, EVX1, EME1, DGCR8, GET4, GCH1, TTI2, TADA2B, MPLKIP,
RB1, NUDT16, FAM50A, AQP3, POM121, RAD51B, SPOP, TP53BP1, GRK5, SERPINB13, GSTT2B, ARNT2, PSMD3, KDM7A, HDAC3, HDAC4, CDT1, CSTA, CEBPB, UBE2L6, PMM2, XPC, NOP2, PHLDA1, SMAD5,
SMAD6, SMAD1, MUS81, PLRG1, LEO1, RFX5, MECOM, CLIC3, NSUN2, BRD9, BRD4, BRD7, BRD2, ANKLE1, SRRM2, IL4R, PLSCR2, LRRC45, FNDC1, PWWP2B, ATP6V0A1, GGPS1, STAT6, PDCL3, TFAP2B,
PHC3, ODAM, ALAS1, CCDC8, ZHX1, CLPX, CMTM8, SMYD3, CLK3, ONECUT2, ZNF473, HSPB3, HSPB8, NAV2, PDCD6, ZNF672, WDR70, PRPF6, PCF11, ARL14EP, PMEPA1, SSU72, ASH1L, ESCO1, TARBP2,
WDFY3, EXOSC8, EXOSC7, TULP3, INCENP, GPER1, TNRC6A, MAEA, TXNL4A, TXNL4B, STOX1, NIFK, RAD21, PIK3C2A, BLVRB, NOP58, ETS1, CBFA2T3, IRF2BP1, SMOX, SNRNP40, PURB, NUF2, UBB, UBC,
MED30, CASC3, SMAGP, ITPKC, MXD1, NCAPG, NONO, PARP4, EPN3, TFDP2, MIS18A, FEV, ANKRD7, SLC28A1, PLEKHH2, MYCN, MYCL, PARPBP, IPPK, PTPN4, AKAP8L, PSMA5, JMY, CDC25A, UAP1,
LRIG1, A1CF, PIAS3, HSFY1, HSFY2, HMGB2, CHP2, GEMIN2, GRIK5, SAE1, CBR3, PMS2, SLC19A1, NXF3, FAF1, HOXD13, IL37, NPIPB5, EGLN2, GTF2A2, BPTF, SOX30, UCHL1, PRELID1, PPP6R3,
SETD1B, HNRNPH3, HNRNPUL2, DCAF13, DCAF16, TXK, WRN, POLM, POLK, CDC23, SGMS2, PRC1, PRCC, NUDT22, NUDT21, IGF2BP1, LOXL2, RPUSD4, CTDSP1, NEUROD1, MAP4K5, NRG1, UPF3B, XPO5, XPO6,
MED8, MED9, PRDX3, KAT2B, MAFF, GPRC5B, ZNF480, METTL17, METTL14, RIOK2, POLR1A, NR2F6, NR2F2, OSBPL11, EN2, SUGP2, FEM1B, METTL21A, DEAF1, SETD9, TP53, POLE4, RNASE7, TOP2B, SNRNP70,
MIXL1, NUMA1, DGKE, ARID5B, CENPN, CENPH, CENPV, CENPU, DHX38, TEN1, NR4A1, STAP1, HIRIP3, RXRA, ABCA6, IBTK, RNF34, PPRC1, PLXNA1, MAP2K6, CSNK2A3, ETV5, SNF8, WIZ, CAND1,
SPPL2B, SPHK2, AIRE, GID8, TERF1, PRDM16, PRDM14, PRDM15, GRPEL1, ADH7, ACOT12, LIMD1, ATOH8, PTK6, DAXX, NAA11, UBE2B, RBMY1B, RBMY1F, RBMY1E, RBMY1D, TPX2, MGMT, RNF7, KHDRBS2,
LARP7, ATMIN, LGR5, PELP1, S100A1, ANKRD11, RUVBL2, ZNF346, BRCA1, KYNU, PLK1, CWC15, AURKAIP1, DTNA, MCOLN1, TAF1B, CPSF6, CPSF4, CPSF2, DBF4, GCC2, WWTR1, ASPSCR1, USP13, MTA2,
METTL22, PPP2R3B, SFMBT1, SFMBT2, SH3RF2, HPGD, KIF20A, ADRM1, PCDH1, SNRNP25, TNFRSF8, SENP2, TRA2A, CD2BP2, IRS1, THRSP, NAA15, UBE2S, BIRC5, BIRC3, ANKRD10, CRY2, SYCE2, F8A3, SLC5A12,
DTX3L, REL, SCAF4, ALYREF, VRK3, SEC13, FBXO3, FBXO7, TAL1, YWHAZ, SIRT3, MFAP1, CCT8, CCT4, STAG3, FABP5, FANCD2, MED11, MED15, TLX3, ADH1B, SLC30A5, SCNN1G, SH3BGRL3, COPRS,
OLFM2, BATF, HEXIM2, GDNF, ZNF45, LIN37, NOL6, NUDT9, MEF2D, PRKAB1, PAX8, OGG1, DCUN1D1, IL17RD, NCOR1, CDKN2D, SAP30L, UBP1, SPIDR, LUC7L3, DUSP16, DUSP11, APLF, ATP8A2, MED7,
RNF169, ATXN7, RRAD, UTP15, TCF7L1, EHBP1, PCBD1, SYNPO2L, CASP6, DPEP1, SMARCD1, SOX17, ZDHHC5, TUT1, RPTOR, RYBP, KPNB1, SLU7, PKP1, MYRF, SMUG1, FOXA3, CPNE3, OSBP, ISG20,
DCANP1, CXXC5, TRIM11, FABP1, PPP1R9B, PPARGC1A, NANOS1, CYTIP, THAP11, NEK11, PPARG, DDB1, SYCP2L, DYRK1B, EPAS1, RCL1, INPPL1, ASF1B, ZNF207, NPM1, NEK1, NAB2, UHMK1, QRICH1, E4F1,
USP26, USP24, CDH6, TERF2IP, KMT2D, ECSIT, KEAP1, POLA2, ZBTB4, PATZ1, MED21, MED20, MED27, NVL, ECT2, STAM2, ARID3A, ARID3B, AKT1S1, FNBP4, TRPS1, GRHL3, WIPI2, ATP6V1A, STK17B,
MLLT10, SOX6, SOX7, CRTC3, BTAF1, NR1H3, SLC2A4RG, ZNF281, RAD23A, CCKAR, ZRSR2, SLFN11, CAMK4, CCDC110, UQCRC2, GJA1, FAM32A, MBNL1, LYRM1, MYCBP, SRSF2, SRF, SRI, SF3B3, SRY,
ELAC1, NKRF, WEE2, EIF2D, AKAP8, DNAJC8, ATM, NSMCE2, SERGEF, ERBB2, FRMD7, PKNOX2, MED13L, GMEB2, GMEB1, KLF11, KLF15, NDUFS3, ZRANB3, DNMT3A, SNRPF, PRKAG2, ZNF174, HINT1, RLBP1,
U2AF1, U2AF2, SLX4, GTF3C3, THUMPD1, TMEM92, RPS11, RPS19, TINF2, PTPRA, WDR36, TFPT, LRWD1, MBD4, MBD1, CCDC12, IRF3, IRF2, IRF7, IRF8, TRIM68, TRIM65, ARAP1, DMTF1, FOSL2,
GCAT, PDE9A, TAF6L, PPP4C, TBL1Y, SUB1, SMARCA2, SMARCA5, CUL3, MAPKAP1, DEDD2, CIAPIN1, GRB2, UQCC2, HOXC9, POLR2E, POLR2D, POLR2G, POLR2M, POLR2J, MSX1, SIN3A, ZIC3, ZIC1, ING3,
SNIP1, NT5C3A, SIM2, UBLCP1, S1PR1, ICE1, CDK1, CDK2, CDK5, CDK6, PRKCI, PPIL3, SETDB1, ARID4B, UBXN7, UBXN1, TFEC, JAZF1, ANLN, SPRTN, LEF1, EID2, ZNF22, RANBP2, UIMC1,
CAPRIN2, CCNT2, RUNX1, SLC9A1, COG5, PCBP1, ZNF256, CREB3L4, IWS1, PRR14, RNF20, PIWIL4, NELFCD, PSME3, NARS2, S100P, S100B, PSMC3IP, TATDN2, HSF2BP, NFATC3, POLD1, POLD3, GLI3, ORC4,
ORC5, BARX2, VPS54, MRPL36, MRPL37, THOC3, THOC7, THOC5, CEP131, RBM45, RBM48, PPM1D, CHEK2, RMND5A, SH3D19, PPP1CB, HIF1AN, CREBRF, PPP1R16B, ARPC2, ARHGAP15, IL7R, TRIP11, TRIP12, ARMC12,
FRK, MSH3, MGLL, PACSIN2, COPE, PRKRIP1, LSG1, RFXANK, METTL3, POP7, IL16, UBE2E1, UBE2E3, CDKL1, CDKL2, FAM107A, RNF187, ZBTB20, ZBTB21, ANAPC16, ANAPC10, MYC, HADH, LSM11, NOB1,
GATA6, RPS27A, TAF12, TAF10, TAF15, SH3BP5, FASTKD3, AATF, ABHD14B, KAT6B, KAT6A, TSPAN5, ARMC8, TMEM192, SRPK2, SDCBP2, MED26, MASP1, USP49, USP43, USP42, RPS5, RPS3, RPS9, RPS8,
MCM3AP, RPL23, EMG1, COMMD9, COMMD1, NUP35, SF3B4, ADD1, CWC25, AKNA, JADE2, LSM3, TSEN2, ESCO2, MNMIP1, CEP164, CWF19L2, DUSP6, DUSP2, PDS5A, HOXC10, BNC1, RAD18, PTPDC1, ZCRB1,
POLG2, ETAA1, YAP1, BANP, RAG2, RAG1, HAT1, NIN, STAT3, HTATSF1, FZR1, WAPL, CAVIN2, NCBP3, RIOX1, SGO1, PABIR1, LARS1, NSD2, PCLAF, MIDEAS, UTP25, PRORP, LNPK, HDGFL3,
MACROH2A1, VIRMA, ELOC, HIKESHI, MRPL58, CIAO2A, MCUB, GON7, DERPC, RETREG1, RUBCN, NOCT, SLF1, KMT5B, SHLD2, MICOS13, H2BC5, BMAL2, EEF1AKMT3, TBXT, H2BC14, H2BC11, H2BC17, SHLD3, CENPS-CORT
